Organism: Homo sapiens
Source: miEAA, miRPathDB GO Cellular component mature

microRNAs (1):
hsa-miR-4318

microRNA set: integral component of peroxisomal membrane
